# negative regulation of cell adhesion involved in substrate-bound cell migration

Organism: Rattus norvegicus
Source: Gene Ontology annotations
Aspect: biological process
Evidence codes: IEA electronic annotation; ISO sequence orthology

The disassembly of adhesions at the front and rear of a migrating cell. At the leading edge, adhesion disassembly accompanies the formation of new protrusions; at the cell rear, it promotes tail retraction.

Genes annotated directly (4):
- Itgb1bp1 (integrin subunit beta 1 binding protein 1): involved in, ISO
- Snai2 (snail family transcriptional repressor 2): acts upstream of or within, ISO
- Atp5f1b (ATP synthase F1 subunit beta): acts upstream of or within, ISO
- Ptprc (protein tyrosine phosphatase, receptor type, C): involved in, IEA; ISO

Identifier: GO:0006933
Synonyms: substrate-bound cell migration, cell release from substrate
Parent terms: is a negative regulation of cell adhesion; part of substrate-dependent cell migration
